Organism: Homo sapiens
Source: Enrichr library DepMap CRISPR GeneDependency CellLines 2023
Set type: genes whose CRISPR knockout reduces the fitness of a cancer cell line
Resource: https://depmap.org/

Genes (262):
FAM219A, SFTA2, KEAP1, HNRNPA1L2, NXT1, SPRR1A, DNAI7, GGT1, TRMT10C, SPATA31A7, RNASEK, TMEM167A, CD276, RAB10, RPL6, CCL27, PDCD6IP, GZMH, ANKRD52, POLR3D, HSD17B10, RPL35A, E2F3, TDG, CACNB3,
THAP5, IMPDH2, UFC1, HCN2, ZC3H13, H2BC3, OR13C4, CDK5RAP3, RPL15, UBE2G2, YWHAZ, OR6C6, SLC2A1, AVPR1A, PHF12, SLC25A38, FLOT2, RHBDL3, RPL21, ATP5MG, PIGS, EMC4, ORC3, ETNK1, EAF1,
GOT2, FCHO2, EDC4, IRS2, TRUB2, GRAP, RTTN, TAF13, RPP25L, DIDO1, RBIS, USE1, TPRKB, DUXA, KRT8, PPP6C, TOX4, RNF40, VEZT, DSCC1, TSC2, FAM222B, OR4C46, HMGN1, ALX3,
IER3IP1, SEZ6, QRSL1, RPL13A, PIK3CA, SNRPD3, ENO1, RIF1, C18ORF21, DNAJB12, AQP7, SHOC2, KRTAP10-9, SPRR1B, POLE3, TSLIG3B, NISCH, RPL7L1, HOXA9, HAPLN2, FFAR4, ASH2L, CNOT9, LSM12, DNAJA1,
SLC4A5, TTC7A, CHTF18, THOC6, ARPC2, RPS10, S100A11, PRKRIP1, LCE3A, STAMBP, WDR70, KDM8, DPM2, DCTN1, GHSR, SUZ12, CTC1, RAB6A, MRPL51, IRAG2, LCE1F, FAAP100, ZFX, DMRTA2, RPUSD4,
UBE2S, ATXN10, TRAPPC13, SVBP, FPGS, TYRO3, RIPK3, CWC25, UBE2V1, VPS52, RGP1, ABRAXAS1, RABL2A, ADSS2, SLC39A10, STXBP3, AGAP9, OST4, DNAJB6, TOR2A, MAPK1, FBLIM1, TAF1D, STK40, H2AC8,
PPCS, SAP130, PARS2, BARHL2, CENPP, GOLGA8R, KRTAP21-1, SLC13A2, LRRC37B, WDR36, OLFML3, MRPL58, STX4, CHTF8, KLF5, RRN3, MRPL3, RPL23A, UAP1, DICER1, NACA2, VPS36, GATAD2A, KIF14, ENSA,
ARHGEF5, FCGR1A, CIRSR, GOLGA6B, STN1, ABHD17A, MRPS25, OR7G2, ATAD5, POU5F1B, SMS, CASC3, ZC3H3, ARMC10, RPS2, INTS4, CEP55, RBSN, ESCO2, INTS15, RSRC2, NUTM2A, CAND1, PTTG1, LRRC15,
NSUN4, CIMAP3, TEN1, USP1, SLX9, ZNHIT1, AURKAIP1, IGLON5, GART, TEKT4, LENG8, RPL36A, YIPF5, RGPD4, HNF1B, OR10C1, HK2, TGFBRAP1, PTDSS1, VPS16, LCE2C, APBA2, ARF1, SSBP3, ACTRT3,
INTS13, GOLGA6D, CPNE7, TWF1, CNOT2, CA5A, MZT2A, MRPL50, PTMS, EEF1A1, DHX35, KATNB1, RPSA, CDIN1, DROSHA, SLC25A5, SPAG5, COXFA4, DDA1, DCAF15, POT1, ERAL1, LYSET, CIT, H2AC7,
SMG1, COASY, KRAS, SUMO2, PHF23, WDR48, KMT5B, UBC, CNOT7, CHD8, KIF22, LST1

Set: Lu-65
